negative regulation of myelination
Homo sapiens, miEAA, miRPathDB GO Biological process mature

microRNAs (1):
- hsa-miR-130b-3p
